Therapeutic Target Database, successful target

Drugs by highest clinical status
Approved: Capecitabine (inhibitor); Raltitrexed (inhibitor); Trifluridine (inhibitor); Leucovorin/5-fluorouracil (inhibitor); Flucytosine (inhibitor); Floxuridine (inhibitor); Pemetrexed (inhibitor); Fluorouracil (inhibitor); Ciprofloxacin XR (inhibitor)
Phase 3: Nolatrexed (inhibitor)
Phase 2: Plevitrexed (inhibitor); UFT/leucovorin calcium (modulator); Plevitrexed (R)-isomer (inhibitor)
Phase 1/2: NB1011 (binder)
Phase 1: DFP-11207 (inhibitor)
Discontinued in Preregistration: EMITEFUR (inhibitor)
Discontinued in Phase 3: Galocitabine (inhibitor)
Discontinued in Phase 2: TT-62 (inhibitor); FO-152 (modulator)
Discontinued in Phase 1: AG-331 (inhibitor)
Terminated: Fosfluridine tidoxil (inhibitor); DMPDDF (inhibitor)
Investigative: (6s)-5,6,7,8-Tetrahydrofolate (inhibitor); Sp-722 (inhibitor); OVI-117 (modulator); 4-CHLORO-3',3''-DIBROMOPHENOL-1,8-NAPHTHALEIN (inhibitor); Ly231514 Tetra Glu (inhibitor); 2-bromophenol (inhibitor); 2'-Deoxycytidine-5'-Monophosphate (inhibitor); Tosyl-D-Proline (inhibitor); 2'-5'dideoxyuridine (inhibitor); 3-Methyl-2H-benzo[f]quinazolin-1-one (inhibitor); 5,10-Methylene-6-Hydrofolic Acid (inhibitor); N,O-Didansyl-L-Tyrosine (inhibitor); 3-Amino-5,6-dihydro-2H-benzo[f]quinazolin-1-one (inhibitor); 1,3-propanediphosphonic acid (inhibitor); 2'-Deoxyguanosine-5'-Monophosphate (inhibitor); 5-Fluoro-2'-Deoxyuridine-5'-Monophosphate (inhibitor); 6-ETHYL-5-PHENYLPYRIMIDINE-2,4-DIAMINE (inhibitor); Sp-876 (inhibitor); N-[Tosyl-D-Prolinyl]Amino-Ethanethiol (inhibitor); 3-DIPHENOL-6-NITRO-3H-BENZO[DE]ISOCHROMEN-1-ONE (inhibitor); ZD1604 (inhibitor); LY341770 (inhibitor); N-Carboxymethionine (inhibitor); 2'-Deoxyuridine (inhibitor); 2'-deoxyuridylic acid (inhibitor); Uridine-5'-Monophosphate (inhibitor); 10-Propargyl-5,8-Dideazafolic Acid (inhibitor); Methionine Sulfoxide (inhibitor); 1,4-Dithiothreitol (inhibitor); PREMETREXED (inhibitor); Thymidine-5'-Phosphate (inhibitor); S,S-(2-Hydroxyethyl)Thiocysteine (inhibitor); 2-Sulfhydryl-Ethanol (inhibitor)

Function: Contributes to thede novo mitochondrial thymidylate biosynthesis pathway.
EC number: EC 2.1.1.45
Class: Methyltransferase
Synonyms: Tsase of Candida albicans; TS of Candida albicans; TMP1; Human recombinant thymidylate synthase; HrTS
Gene: Candi TMP1
Target: Candida Thymidylate synthase (Candi TMP1)
